Organism: Rattus norvegicus
Source: Rat Genome Database disease ontology annotations
Evidence codes: ISO sequence orthology; ISS sequence or structural similarity

Genes annotated directly (2):
- Agxt (alanine--glyoxylate aminotransferase): ISO from CTD; ISO from OMIM; ISO from ClinVar PMID:10394939; 1 more
- Gpt (glutamic--pyruvic transaminase): treatment, ISO PMID:27239044

Disease: primary hyperoxaluria type 1
A primary hyperoxaluria characterized by failure to transaminate glyoxylate resulting in accumulation of calcium oxalate in various tissues that has material basis in homozygous or compound heterozygous mutation in the AGXT gene on chromosome 2q37.3.
Identifier: DOID:0111670
Synonyms: alanine-glyoxylate aminotransferase deficiency; glycolic aciduria; Hepatic AGT Deficiency; HP1; Oxalosis 1; oxalosis I
Parent terms: is a primary hyperoxaluria
